# TFAP2C (transcription factor AP-2 gamma)

Organism: Homo sapiens
Source: ChEA3 tissue library, endocrine glands
Content: genes co-expressed with the factor in samples of this tissue

Co-expressed genes (300):
LMOD3, CPEB1, USF1, HMGN1P14, DAW1, CELF4, RTL3, FOXA1, HS3ST3B1, PITX1, DLX6, BUB1, AURKB, EMX2, ADRB1, NKX3-2, TYMS, DNAJB5P1, CYP2C19, EEF1A1P31, GRIN2B, ESRRB, FZD7, GBP1P1, RNF122,
PAX5, HRCT1, DDX4, HNF4A, RP11-43P5.1, ATP6V1B1, UBTFL11, PLD5, DPPA3, CYP2J2, CNKSR2, STK31, TFAP2A, SLC25A48, B3GAT2, RP11-462B18.1, ITPRIPL1, MAST4, RP11-324H7.1, GPR87, TCL1B, SPATA4, MOGAT3, LYPD4, ARHGEF26,
GPR85, ARID5B, CHMP4B, SGCG, TRIM80P, TRIM13, PDIA3P1, H2BC20P, MYOG, HTATSF1P1, SLC3A1, ANKRD36BP1, RP4-614C10.1, NTNG1, AC007040.11, SRGAP2B, RP11-680E19.1, USP43, CDCA7, NOG, KLRK1, SLC2A4, GPR35, ZIC1, NHSL1,
RBFOX3, TUBA5P, RNF182, H2AC10P, MAEL, CYP27C1, CD300E, DIS3L, KLHL38, WIPF3, LYRM1, RBM8B, PCDHGA10, AC000367.1, RPS6KA6, MARCHF6, MYADML, SPDL1, ZNF732, RHEBL1, ST8SIA1, RP13-492C18.2, PRRG3, CDH15, MLLT3,
SERTAD4, TRIM71, AXL, BUB1B, RPGRIP1, KCNJ15, GNAT2, RP11-113I24.1, TMPRSS11E, PRIM1, VRK3, LRRC4C, RP11-64B16.2, CDC42SE1, PDCD4, APOOL, GMFB, BPNT1, AC011295.1, HEPACAM, TMPRSS5, NEURL1, RP3-499B10.3, KNL1, LIPH,
HOMEZ, SETP3, CTD-2135J3.4, TLL2, PPDPFL, EYA1, RP11-259G18.1, CARD10, HNRNPCL4, RNF168, ASPN, KCNJ2, PITX2, BPIFA4P, BMPR1B, RASGEF1B, RBM20, AC073055.2, FXYD3, TPM4P1, CFAP251, MYADML2, PDLIM2, ANKRD34A, RIGI,
AC003002.4, FGF23, RP11-554D15.2, SEPTIN12, ZNF345, PKP2, DHFR, HNRNPCL3, GFOD1, NCALD, AC067940.1, DIPK1C, OR10AE3P, SOHLH2, SOX21, CYCSP26, TGM7, F12, LONRF2P2, CRCT1, UGT2B7, GTF2F2P2, EIF1AX, IL1RAPL1, BCRP8,
APOA4, RP1-34L19.1, RP11-475E11.9, RAD51, OTC, PAX6, CDH19, UBE2N, PXT1, ZNF688, TLK1P1, LUZP4, AL022578.1, ZNRF2P3, RP11-54F2.1, SINHCAFP3, SUPT20HL1, NTF4, ZNF324B, APOA5, FAM74A3, CLCA1, ROPN1, KAT7, RPL23AP15,
PMS2P7, RP11-382B18.3, NPM1P25, MSX1, ANKRD34C, TEX11, SAXO1, SFT2D3, ZNF578, HDC, STK33P1, HIF3A, RP11-720N19.1, ANKRD55, RP11-290O12.1, POLR3G, PEX11A, CH17-124M20.1, NPM1P39, SCGB2A2, PDGFA, OR2K2, IWS1, AC026954.6, TRAV10,
CBX2, LRRC53, RFWD3, TEDC2, EFNA5, BUB3P1, SCYL3, RPL12P13, NPRL3, PAICS, RP11-311D14.1, TMEM69, PRAME, LPIN3, RP11-82H13.2, CH17-270A2.2, RFESD, MTHFD2P1, DEFA4, H2AC1, TUBB8, FGF8, BTN3A2, PRCC, BCO1,
FCF1P1, GRM3, TAT, GRIN2A, RP11-257K9.8, KLF1, AC104389.2, RPS2P45, ADRB2, BACH2, NMUR1, RP11-312J18.5, RP11-336N8.3, MAP7D3, DNAJC28, THRB, SENP2, RP11-29O13.1, ZSCAN23, TRBV10-3, TTL, ZIC2, FAM124A, TNMD, VN1R83P,
ZBTB8A, RP13-93L13.2, CPAP, KHDC3L, GBX2, RBM14-RBM4, AIPL1, IL5RA, INTS8, C19orf67, SOX3, CEP41, MTCO1P48, MACC1, BEST3, RPL12P2, CEP250, FXYD1, TREHP1, GCNT4, GPR83, KLHL34, ZNF385D, RP11-540D14.8, BICC1
